Organism: Homo sapiens
Source: ChEA3 tissue library, ovary
Content: genes co-expressed with the factor in samples of this tissue

Co-expressed genes (300):
COPB2, TFG, RMP64, PPHLN1, ZBTB33, U2SURP, CWC22, KPNA1, RAB14, SNX4, TCEAL8, RP11-111K18.1, MRPL3, DPM1, PAIP2, MRPS22, HPF1, PPP2R2A, TMEM9B, UBE2D3, TAF9B, RALA, CEBPZ, THUMPD3, MSL2,
TIMMDC1, RIOX2, SIAH2, MMGT1, LIN9, ATG3, NAA50, PSMG2, ARV1, RAB22A, SSB, UBE2A, CBX3, FKBP3, SPTY2D1, NMD3, PPP6C, RBM27, GOLGA7, TAX1BP1, YAE1, GPBP1, UPF3B, OSBPL11, PAPOLA,
SASS6, RAB4A, MMADHC, MIX23, HAT1, CPSF3, HTATSF1, RYK, CCDC117, SUMO1, MRPL1, LYSMD3, C18ORF21, TCEAL9, YIPF5, RPAP3, HSD17B12, API5, SEPTIN7, TSG101, VTA1, PDCD10, GOLGA5, ZDHHC6, NAF1,
NIFK, EIF3M, SLC25A36, SMC4, CSE1L, TRAPPC13, H3-3A, ZC3H7A, SNW1, SGO1, PIK3R4, CCDC59, COA6, NT5C3A, PHF6, PIK3CB, UCHL5, SRP72, TRMT10C, MSH2, ZNF92, YEATS4, TCEAL1, STAU1, MLH1,
RIMOC1, PPP4R3A, TPRKB, EIF2AK1, YWHAB, RAB5A, BEX4, FUNDC1, CBR4, STAMBP, FRG1, ST13, DARS1, TXNL1, EIF4G2, ALG6, SNX24, PPP3R1, AP000580.1, METTL18, GTF3C3, HMCES, OBI1, THOC7, NUDT12,
PARP2, UBE2E3, TIMM9, BRCC3, FAM162A, STIL, RAD21, CEP70, ZC3H15, NKRF, ORMDL1, SRSF10, RYBP, PARL, NUDCD2, UBXN4, ZBTB6, BEX3, MED7, CRNKL1, PPA1, VPS45, CDKN3, PSMD12, INTS14,
HACD2, SKA2, RPF2, GPR137B, MRPL47, RABL3, AP3M1, VAMP7, STRBP, RINT1, RP1-34B20.4, YWHAZ, PSMD5, COPS2, NFE2L2, CCDC25, RDH14, EIF3J, MIS18BP1, RAD17, MORF4L2, DHX36, ATP5PF, PRELID3B, SLC25A14,
BTF3L4P2, HMGB1, PNRC2, HPRT1, IKZF5, NCK1, VEZF1, PUM3, C5orf22, ZNF182, KGD4, KIF2A, ZNF281, RBM18, PAK2, ARFIP1, YTHDF2, DLGAP5, RPA3, AQR, ATP5PO, DEPDC1B, FBXO5, DYNC1LI1, RPL22,
UBE2V2, CCNK, MED21, MGME1, MALSU1, NOL8, PSIP1, RTRAF, DBI, RPS13, MKKS, LARP4, MOSPD1, RARS1, CUL1, MRPL39, BTG3, GYG1, ASF1A, SMC3, FYTTD1, CCNI, RPS27, NOL7, SNX16,
SLC49A4, TRMT61B, RUMY4, TTK, TRIP4, TBK1, FANCL, SLAIN2, WDR5B, DLD, NUF2, CREG1, DYNLL1, ARL13B, THAP10, RAB6A, HMMR, RAB2A, WDR89, UBE2B, SNX5, DIMT1, C5orf34, ASTE1, DNAJC19,
NDUFB6, PDCD6IP, PIGC, SGO2, TMEM60, USP39, PPP3CA, DPY30, POT1, VRK1, CKS1B, HSPH1, BAG5, AASDH, ZNF148, ARMC8, PELI1, EXOSC3, VBP1, PPIL4, ASNSD1, PARPBP, HNRNPH2, PLEKHF2, ALG8,
FARSB, CALM1, DHX40, ZMPSTE24, CLGN, CGGBP1, MTIF3, RFC3, PDZD11, CETN2, ACBD3, NRDC, LAMP2, NEDD1, EIF2S2, NUP54, MTRES1, MBIP, TAF12, USP48, ORC3, DCUN1D1, TTC27, MYCBP, CLNS1A

Transcription factor: MBD4 (methyl-CpG binding domain 4, DNA glycosylase)
